PMC7701056 F1
Homo sapiens, Enrichr library PFOCR Pathways 2023

Study: PMC7701056
Set type: genes read from a pathway figure of a published paper
Resource: https://pfocr.wikipathways.org/

Genes (12):
DEPTOR, EIF4E, MLST8, MTOR, PDK1, PDK2, PLP2, PTEN, RHEB, RICTOR, TSC1, TSC2
